Organism: Caenorhabditis elegans
Source: WormBase development annotations

Genes expressed at this stage: WBPaper00040986 (56):
- eor-1 (C2H2-type domain-containing protein;Zinc finger protein)
- glp-1 (glp-1/Notch intracellular domain)
- ceh-16 (Homeobox protein engrailed-like ceh-16)
- cep-1 (Transcription factor cep-1)
- nhr-68 (NR LBD domain-containing protein;Nuclear hormone receptor family member nhr-68)
- egl-27 (Egg-laying defective protein 27;GATA-type domain-containing protein)
- alr-1 (Homeobox ARX homolog alr-1)
- myrf-2 (Myelin regulatory factor homolog 2, N-terminal)
- pgp-3 (Multidrug resistance protein pgp-3)
- pha-4 (Defective pharyngeal development protein 4)
- swsn-7 (ARID domain-containing protein;SWI/SNF chromatin remodeling complex subunit swsn-7)
- egl-5 (Homeobox protein egl-5)
- elt-1 (GATA-type domain-containing protein;Transcription factor elt-1)
- nfyb-1 (Nuclear transcription factor Y subunit nfyb-1)
- elt-6 (Transcription factor elt-6)
- ttx-3 (LIM/homeobox protein ttx-3)
- ceh-6 (Homeobox protein ceh-6)
- mab-5 (Homeobox protein mab-5)
- dhhc-10 (Palmitoyltransferase)
- zip-8 (bZIP transcription factor 8)
- die-1 (C2H2-type domain-containing protein)
- pal-1 (Homeobox protein pal-1)
- ceh-21 (Homeobox protein ceh-21)
- lsy-27 (Zinc finger protein lsy-27)
- tbx-8 (T-box transcription factor tbx-8)
- nhr-171 (Nuclear receptor domain-containing protein)
- cdc-5L (Cell division cycle 5-like protein)
- attf-4 (AT hook-containing protein attf-4)
- ceh-41 (Homeobox domain-containing protein)
- dsl-1 (Delta-like protein dsl-1)
- moe-3 (CCCH-type zinc finger protein moe-3)
- lin-39 (Homeobox protein lin-39)
- ama-1 (DNA-directed RNA polymerase II subunit RPB1)
- F21D5.9 (C2H2-type domain-containing protein)
- R144.3 (C2H2-type domain-containing protein)
- ceh-43 (Homeobox domain-containing protein;Homeobox protein ceh-43)
- C50F7.5 (Basic proline-rich protein)
- nhr-69 (Nuclear hormone receptor family member nhr-69)
- fkh-4 (Forkhead box protein fkh-4)
- rad-54.L2 (Helicase ARIP4;Helicase ATP-binding domain-containing protein)
- cnd-1 (Neurogenic differentiation factor 1)
- unc-130 (Forkhead box protein unc-130)
- gadr-1 (pseudo)
- nhr-25 (Nuclear hormone receptor family member nhr-25)
- sdz-28 (BTB domain-containing protein)
- nhr-23 (Nuclear hormone receptor family member nhr-23)
- saeg-2 (Suppressor of activated egl-4 protein 2)
- ges-1 (Gut esterase 1)
- rbm-26 (C3H1-type domain-containing protein;RRM domain-containing protein)
- mnm-2 (Zinc finger protein mnm-2)
- nhr-49 (NR LBD domain-containing protein;Nuclear hormone receptor family member nhr-49)
- sup-37 (C2H2-type domain-containing protein)
- tps-2 (Alpha,alpha-trehalose-phosphate synthase;Trehalose-6-phosphate phosphatase C-terminal domain-containing protein)
- lin-26 (Transcription factor lin-26)
- madf-10 (MADF domain-containing protein)
- C25D7.10 (TPT domain-containing protein)

Life stage: 528 min post first-cleavage Ce
The time period encompassing the 528th minute post first cleavage at 20 Centigrade with respect to Sulston's lineage tree.
Identifier: WBls:0000639
Parent terms: is a occurrent; is a C. elegans life stage occurring during 3-fold embryo; part of 3-fold embryo Ce
